Impaired BRCA2 Binding To RAD51 R-HSA-9709570
Homo sapiens, Enrichr library Reactome 2022

Set type: genes taking part in a curated pathway
Resource: https://reactome.org/download-data

Genes (35):
- ARTN (artemin)
- ATM (ATM serine/threonine kinase)
- ATRIP (ATR interacting protein)
- BARD1 (BRCA1 associated RING domain 1)
- BLM (BLM RecQ like helicase)
- BRCA1 (BRCA1 DNA repair associated)
- BRCA2 (BRCA2 DNA repair associated)
- BRIP1 (BRCA1 interacting DNA helicase 1)
- DNA2 (DNA replication helicase/nuclease 2)
- EXO1 (exonuclease 1)
- HUS1 (HUS1 checkpoint clamp component)
- KAT5 (lysine acetyltransferase 5)
- MRE11 (MRE11 double strand break repair nuclease)
- POLR1A (RNA polymerase I subunit A)
- POLR1B (RNA polymerase I subunit B)
- RAD17 (RAD17 checkpoint clamp loader component)
- RAD50 (RAD50 double strand break repair protein)
- RAD51 (RAD51 recombinase)
- RAD9A (RAD9 checkpoint clamp component A)
- RAD9B (RAD9 checkpoint clamp component B)
- RBBP8 (RB binding protein 8, endonuclease)
- RFC2 (replication factor C subunit 2)
- RFC3 (replication factor C subunit 3)
- RFC4 (replication factor C subunit 4)
- RFC5 (replication factor C subunit 5)
- RHNO1 (RAD9-HUS1-RAD1 interacting nuclear orphan 1)
- RMI1 (RecQ mediated genome instability 1)
- RMI2 (RecQ mediated genome instability 2)
- RPA3 (replication protein A3)
- RRAD (RRAD, Ras related glycolysis inhibitor and calcium channel regulator)
- SEM1 (SEM1 26S proteasome subunit)
- SERPINA2 (serpin family A member 2 (gene/pseudogene))
- TOP3A (DNA topoisomerase III alpha)
- TOPBP1 (DNA topoisomerase II binding protein 1)
- WRN (WRN RecQ like helicase)
